sympathetic nervous system development
Canis lupus familiaris, Gene Ontology annotations

The process whose specific outcome is the progression of the sympathetic nervous system over time, from its formation to the mature structure. The sympathetic nervous system is one of the two divisions of the vertebrate autonomic nervous system (the other being the parasympathetic nervous system). The sympathetic preganglionic neurons have their cell bodies in the thoracic and lumbar regions of the spinal cord and connect to the paravertebral chain of sympathetic ganglia. Innervate heart and blood vessels, sweat glands, viscera and the adrenal medulla. Most sympathetic neurons, but not all, use noradrenaline as a post-ganglionic neurotransmitter.

Identifier: GO:0048485
Parent terms: is a system development; is a animal gross anatomical part developmental process; part of autonomic nervous system development
Child terms with annotated genes: sympathetic ganglion development (5)
Aspect: biological process
Evidence codes: IEA electronic annotation; ISS sequence or structural similarity

Genes annotated directly (1):
- TFAP2B (transcription factor AP-2 beta): involved in, ISS

Genes annotated directly: involved in, IEA (5):
- SOX4 (SRY-box transcription factor 4)
- SOX11 (SRY-box transcription factor 11)
- EDNRA (endothelin receptor type A)
- NTRK1 (neurotrophic receptor tyrosine kinase 1)
- GDNF (glial cell derived neurotrophic factor)

Further genes annotated to more specific terms (5):
SEMA3F, NRP2, ASCL1, CTNNB1, FZD3
